Organism: Macaca mulatta
Source: Gene Ontology annotations
Aspect: molecular function
Evidence codes: IBA biological aspect of ancestor; IEA electronic annotation

Genes annotated directly (3):
- CTNNB1 (catenin beta 1): enables, IBA; IEA
- JUP (junction plakoglobin): enables, IBA; IEA
- VCL (vinculin): enables, IBA; IEA

Genes annotated directly: enables, IEA (7):
AJUBA, CDH2, CDH26, NUMB, PKP2, PKP3, PTPRT

GO term: alpha-catenin binding
Binding to catenin complex alpha subunit.
Identifier: GO:0045294
Parent terms: is a protein binding
